Organism: Saccharomyces cerevisiae
Source: TFLink, small- and large-scale evidence

Targets (1):
MIT1

Transcription factor: SSN3 (cyclin-dependent serine/threonine protein kinase SSN3)
